Organism: Rattus norvegicus
Source: miEAA, GO Annotations indirect mature

microRNAs (1):
rno-miR-98-5p

microRNA set: apoptotic process in bone marrow cell (GO:0071839)
